Organism: Arabidopsis thaliana
Source: Gene Ontology annotations
Aspect: biological process
Evidence codes: IBA biological aspect of ancestor; IDA direct assay; IEA electronic annotation; IMP mutant phenotype; TAS traceable author statement

Genes annotated directly (16):
- AT1G51610 (Cation efflux family protein): involved in, IEA; IBA
- AT2G04620: involved in, IEA
- AT2G48020 (Major facilitator superfamily protein): acts upstream of or within, IMP PMID:24832541
- AT3G12100 (Cation efflux family protein): involved in, IEA
- AtMT4a (plant EC metallothionein family protein): acts upstream of or within, IMP PMID:22014117 | involved in, IBA
- AtMT4b (Plant EC metallothionein-like protein, family 15): acts upstream of or within, IMP PMID:22014117 | involved in, IBA
- HMA4 (heavy metal atpase 4): acts upstream of or within, IMP PMID:15670847
- IRT1 (iron-regulated transporter 1): acts upstream of or within, TAS PMID:11500563
- IRT2 (iron regulated transporter 2): acts upstream of or within, TAS PMID:11500563
- IRT3 (iron regulated transporter 3): acts upstream of or within, IMP PMID:19210716
- MHX (magnesium/proton exchanger): acts upstream of or within, TAS PMID:11500563
- MTPA1 (Cation efflux family protein): acts upstream of or within, IMP PMID:30150315
- ZAT: acts upstream of or within, IDA PMID:11882948
- ZIP1: acts upstream of or within, TAS PMID:11500563
- ZIP2 (ZRT/IRT-like protein 2): acts upstream of or within, TAS PMID:11500563 | involved in, IEA
- ZIP3: acts upstream of or within, TAS PMID:11500563

Further genes annotated to more specific terms (15):
AT3G20870 HMA1 HMA2 IAR1 MTPA2 MTPB1 ZIP10 ZIP11 ZIP12 ZIP4 ZIP5 ZIP6 ZIP7 ZIP8 ZIP9

GO term: zinc ion transport
The directed movement of zinc (Zn II) ions into, out of or within a cell, or between cells, by means of some agent such as a transporter or pore.
Identifier: GO:0006829
Synonyms: zinc II ion transport; zinc transport
Parent terms: is a transition metal ion transport
Child terms with annotated genes: zinc ion transmembrane transport (26)
